Organism: Homo sapiens
Source: ChEA3 tissue library, muscle
Content: genes co-expressed with the factor in samples of this tissue

Co-expressed genes (300):
TMEM150B SAMD11P1 IGHV4-31 RP11-576N17.3 AF277315.13 RP11-1006G14.5 IGBP1P1 BIN2P1 HIGD1AP1 FAM166AP4 FEM1AP2 CCDC70 ZCCHC13 AP004290.1 SNX18P9 NT5CP1 HSPA8P3 RP11-298C3.2 SUDS3P1 RP1-309K20.6 CYCSP4 RP5-979D14.1 RP11-177C12.4 CD207 AC006539.3
RP4-641G12.4 AC060834.2 PPIAP2 RP11-1396O13.2 SF3A3P1 KCNH6 RP11-666A20.3 AC009948.7 HMGB3P9 RPS3P2 PRAP1 RP11-327P2.7 AC002310.13 POU5F1P4 CYP51A1P2 CELP PPIAP13 AC011380.8 SNX18P1Y RHOQP2 GRK7 DHRS4L1 FGD2 KRT18P4 IPO7P1
ANKRD22 ZNF663P RP11-647O20.1 PRKXP1 CTC-273B12.7 KRT18P57 PPP1R26P1 RP3-354N19.3 CRYBB1 CTD-2666L21.2 PTPN6 KRT18P7 OR7M1P C1QC AOAH SUGT1P2 CYTH4 AC010646.3 MTCO3P11 KL FAM43B HLA-DPA1 PSMD10P2 TAL1 CORO1A
CH507-9B2.4 TRPM5 CTD-2302E22.5 RP11-333E13.4 RP11-466F5.4 DOK2 AC004019.10 RP11-927P21.7 USP41P ENPP3 NTMT2 BTK AIF1 ARHGAP30 RP11-334A14.2 C1QB RP11-365F18.3 SLC7A10 IQSEC3 CTD-2583A14.10 WDFY4 IL10RA AL928654.7 SLCO2B1 FOLR2
NKPD1 NAP1L4P1 PFN4 CLEC10A NUS1P1 CD74 TAGAP HLA-DRB1 LINC03040 SRRM5 CTD-2179L22.1 C1QA LINC02572 CFP INPP5D FCGR3A GUSBP4 ARHGAP25 AOX2P SCGB1D2 ITGAM TAS2R3 CDH23 SIGLEC1 HLA-DRA
LCK BIN2 TMC8 F11 HLA-DMB SIX6 FPR3 CSF1R RP11-460E7.8 VSIG4 HLA-DPB1 PSTPIP1 THPO LRRC25 AC073052.1 CYBB MYO1F C4BPA NOTCH4 EFCC1 NCF4 LAPTM5 STAB1 CD5 RNASE1
CCDC88B IRF8 RNASE6 TIPE2 CD300C FCER1G SLC16A8 ITGAL CIITA CHKB-CPT1B MS4A6A CCDC88C CTD-3105H18.14 FBXW4P1 SIGLEC7 CCR5 CD300LB GMFG GNA15 TPPP2 CD163 MPEG1 CD86 SPI1 RP11-426L16.10
DOCK2 CALML4 ANKRD61 CTD-2410N18.5 RPS26P6 AC129492.1 MAFIP WAS LY86 RNASE10 CD209 PSG3 MARCO CD4 GDAP1L1 ASGR1 CD300A HK3 CLCP1 AC012358.4 RAPGEF3 TMEM273 PRF1 GNLY TPSB2
TRPM2 MYO1G FGD3 DOCK8 PCDH1 PIK3CG IKZF1 RP13-582O9.6 FYB1 HCLS1 HCK CD93 TBXAS1 HSPA7 TSSK2 SLC17A7 CFAP100 ARHGAP27 RP11-210H10__A.1 RP11-823P9.3 GIMAP8 ZNF831 MKNK1 SLC25A19 TPTE2P6
VWF FCGR2C FCHO1 ACAP1 CD3E ADORA3 CCR2 FCGR2B AC006449.1 AC006449.2 JAML SHANK3 CD84 SV2B ONECUT3 PIK3R5 MS4A4A RHOH PTK6 FOXK1 GFRA2 DOP1B VAV1 CD2 TYRO3P
HLA-DQB1 PECAM1 RP11-266L9.1 ADCYAP1R1 CCR1 MMRN2 CD14 NFAM1 MS4A7 CLEC18A SCARF1 LILRB5 ARHGEF15 APBA3 GIMAP6 TENT5C CD247 IL2RG LCP1 CTD-2623N2.3 CCM2L ZNF799 ALG1L1P LYZ ITGB2
SLC27A1 DLL4 NRROS FGD5 DNAH1 FCN1 HSPA12B DYSF SEMA3G LLNLF-176F2.1 GS1-184P14.2 PMS2P9 TNFRSF1B NCF2 CD52 PARP6 CD53 APOBR SYK MRC1 MS4A14 TRPV1 NKG7 CD300LF TRAF3IP3

Transcription factor: IRF5 (interferon regulatory factor 5)
